Gene list: pelvic varices
Species: Homo sapiens
Database: Harmonizome dataset DISEASES Text-mining Gene-Disease Association Evidence Scores
Set type: disease
Association: gene-disease associations from automated text-mining of biomedical literature
Measurement: association by text-mining

Genes (122):
- GNRH1 (gonadotropin releasing hormone 1)
- ACR (acrosin)
- HSPA2 (heat shock protein family A (Hsp70) member 2)
- CCIN (calicin)
- CDC26 (cell division cycle 26)
- SHBG (sex hormone binding globulin)
- SEMG2 (semenogelin 2)
- CIRBP (cold inducible RNA binding protein)
- PRL (prolactin)
- DRG2 (developmentally regulated GTP binding protein 2)
- HSFY1 (heat shock transcription factor Y-linked 1)
- HSFY2 (heat shock transcription factor Y-linked 2)
- ANAPC4 (anaphase promoting complex subunit 4)
- PRM2 (protamine 2)
- VCL (vinculin)
- SOD2 (superoxide dismutase 2)
- DNTT (DNA nucleotidylexotransferase)
- MTA1 (metastasis associated 1)
- GPX5 (glutathione peroxidase 5)
- ATP5F1D (ATP synthase F1 subunit delta)
- GPX4 (glutathione peroxidase 4)
- GPX1 (glutathione peroxidase 1)
- LDHC (lactate dehydrogenase C)
- VARS1 (valyl-tRNA synthetase 1)
- MT1M (metallothionein 1M)
- ACP4 (acid phosphatase 4)
- CDC16 (cell division cycle 16)
- NDUFB9 (NADH:ubiquinone oxidoreductase subunit B9)
- TNP1 (transition protein 1)
- ACP3 (acid phosphatase 3)
- TAC3 (tachykinin precursor 3)
- CATSPER1 (cation channel sperm associated 1)
- AMH (anti-Mullerian hormone)
- HSF2 (heat shock transcription factor 2)
- HIF1A (hypoxia inducible factor 1 subunit alpha)
- CAT (catalase)
- STAR (steroidogenic acute regulatory protein)
- GANC (glucosidase alpha, neutral C)
- SUCLG1 (succinate-CoA ligase GDP/ADP-forming subunit alpha)
- CASP3 (caspase 3)
- NOS2 (nitric oxide synthase 2)
- PSMA6 (proteasome 20S subunit alpha 6)
- CASP9 (caspase 9)
- SLC25A19 (solute carrier family 25 member 19)
- GSTT4 (glutathione S-transferase theta 4)
- GSTT1 (glutathione S-transferase theta 1)
- PHLDA1 (pleckstrin homology like domain family A member 1)
- ADO (2-aminoethanethiol dioxygenase)
- AMHR2 (anti-Mullerian hormone receptor type 2)
- APOLD1 (apolipoprotein L domain containing 1)
- AQP9 (aquaporin 9)
- CCM2 (CCM2 scaffold protein)
- CYTIP (cytohesin 1 interacting protein)
- MT-ATP8 (mitochondrially encoded ATP synthase 8)
- FSHB (follicle stimulating hormone subunit beta)
- TF (transferrin)
- REN (renin)
- PRM1 (protamine 1)
- ADH7 (alcohol dehydrogenase 7 (class IV), mu or sigma polypeptide)
- PATE1 (prostate and testis expressed 1)
- GSTM1 (glutathione S-transferase mu 1)
- ZNF85 (zinc finger protein 85)
- BAX (BCL2 associated X, apoptosis regulator)
- DAZ1 (deleted in azoospermia 1)
- YES1 (YES proto-oncogene 1, Src family tyrosine kinase)
- NOS3 (nitric oxide synthase 3)
- ALB (albumin)
- LHB (luteinizing hormone subunit beta)
- DAZ2 (deleted in azoospermia 2)
- CAND2 (cullin associated and neddylation dissociated 2 (putative))
- MLN (motilin)
- ACP1 (acid phosphatase 1)
- ALDH3A1 (aldehyde dehydrogenase 3 family member A1)
- IRX2-DT (IRX2 divergent transcript)
- SEPTIN2 (septin 2)
- SEMG1 (semenogelin 1)
- CLNK (cytokine dependent hematopoietic cell linker)
- NAA10 (N-alpha-acetyltransferase 10, NatA catalytic subunit)
- PCNA (proliferating cell nuclear antigen)
- ADH1A (alcohol dehydrogenase 1A (class I), alpha polypeptide)
- GSTA3 (glutathione S-transferase alpha 3)
- GSTA2 (glutathione S-transferase alpha 2)
- GSTA4 (glutathione S-transferase alpha 4)
- GSTA1 (glutathione S-transferase alpha 1)
- POMC (proopiomelanocortin)
- HSP90AA1 (heat shock protein 90 alpha family class A member 1)
- HSPA1B (heat shock protein family A (Hsp70) member 1B)
- IL6 (interleukin 6)
- PROK2 (prokineticin 2)
- ANXA5 (annexin A5)
- ADH4 (alcohol dehydrogenase 4 (class II), pi polypeptide)
- GP2 (glycoprotein 2)
- PGC (progastricsin)
- INSL3 (insulin like 3)
- ARRB2 (arrestin beta 2)
- SEM1 (SEM1 26S proteasome subunit)
- PEPD (peptidase D)
- LEPR (leptin receptor)
- MMP7 (matrix metallopeptidase 7)
- MMP9 (matrix metallopeptidase 9)
- MMP1 (matrix metallopeptidase 1)
- GNAQ (G protein subunit alpha q)
- SERPIND1 (serpin family D member 1)
- ADH1B (alcohol dehydrogenase 1B (class I), beta polypeptide)
- BMPR2 (bone morphogenetic protein receptor type 2)
- GNA11 (G protein subunit alpha 11)
- TGFB3 (transforming growth factor beta 3)
- ALDH2 (aldehyde dehydrogenase 2 family member)
- LDHA (lactate dehydrogenase A)
- FHIT (fragile histidine triad diadenosine triphosphatase)
- FLNA (filamin A)
- MMP2 (matrix metallopeptidase 2)
- TGFB2 (transforming growth factor beta 2)
- VEGFA (vascular endothelial growth factor A)
- MPO (myeloperoxidase)
- CD34 (CD34 molecule)
- CASP8 (caspase 8)
- EDN1 (endothelin 1)
- TP53 (tumor protein p53)
- FASLG (Fas ligand)
- MLXIPL (MLX interacting protein like)
- AR (androgen receptor)
